microRNA set: RP11-282D2.5
Species: Homo sapiens
Database: miEAA, NPInter mature

microRNAs (4):
hsa-miR-19b-1-5p hsa-miR-106a-3p hsa-miR-19b-2-5p hsa-miR-1246
